Ahit
Homo sapiens, LncTarD

Negatively regulated targets (1):
- MEF2A (myocyte enhancer factor 2A): Cardiac hypertrophy, DNA methylation, cancer progression(-); PMID 31957467
